GO term: pICln-Sm protein complex
Species: Aspergillus nidulans FGSC A4
Database: Gene Ontology annotations
Description: A protein complex that contains pICln (CLNS1A) and several Sm proteins, including SmD1, SmD2, SmE, SmF, and SmG.
Identifier: GO:0034715
Synonyms: 6S pICln complex
Parent terms: is a Sm-like protein family complex; part of cytoplasm
Aspect: cellular component
Evidence codes: IBA biological aspect of ancestor

Genes annotated directly: part of, IBA (5):
ANIA_06735 ANIA_10966 ANIA_02105 ANIA_09481 ANIA_01802
